RUNX3
Homo sapiens, Harmonizome dataset Pathway Commons Protein-Protein Interactions

runt-related transcription factor 3. This gene encodes a member of the runt domain-containing family of transcription factors. A heterodimer of this protein and a beta subunit forms a complex that binds to the core DNA sequence 5'-PYGPYGGT-3' found in a number of enhancers and promoters, and can either activate or suppress transcription. It also interacts with other transcription factors. It functions as a tumor suppressor, and the gene is frequently deleted or transcriptionally silenced in cancer. Multiple transcript variants encoding different isoforms have been found for this gene. [provided by RefSeq, Jul 2008] (NCBI Entrez Gene Database, 864)

Link: http://www.ncbi.nlm.nih.gov/gene/864
Set type: interacting protein
Association: protein-protein associations from low-throughput or high-throughput protein-protein interaction data
Measurement: association by data aggregation

Genes (33):
BRD2, CBFB, CCND1, CDK4, CTNNB1, EP300, EZH2, HDAC1, HDAC2, HDAC4, HDAC5, HDAC9, MDM2, NOTCH1, PHB2, PIM1, PIN1, PML, RBPJ, SIRT2, SMAD1, SMAD2, SMAD3, SMAD5, SMURF1,
SMURF2, SP110, SUV39H1, TCF7, TCF7L2, TLE1, UBC, YAP1
